thrombosis
Homo sapiens, Harmonizome dataset GeneRIF Biological Term Annotations

formation within a tissue or the vascular lumen of a thrombus, an aggregation of coagulated blood containing platelets, fibrin, and entrapped cellular elements (Mammalian Phenotype Ontology, MP_0005048)

Set type: biological term
Association: gene-biological term associations from literature-supported statements describing functions of genes
Measurement: association by literature curation

Genes (160):
MERTK, FGL2, LPA, CD40LG, F12, IL10, P2RX1, CBLB, F2, ABO, C4B, DDAH1, F7, PLG, JAK2, PF4, VHL, PDCD1, CPB2, FGA, VCAM1, STXBP5, ALPL, C5, LIMK1,
CYBA, MTHFD1, STX2, PECAM1, TFPI, NFE2L2, EDN1, ITGB2, VEGFA, CYP3A5, PTGS1, SERPINH1, APOA1, ANXA5, HABP2, DCD, VWF, F3, APOE, LEPR, SLC19A1, CXCL12, GP6, NOS3, F8,
CALR, TYMS, GGCX, F11, PROS1, IL2RA, TAF1, TLR4, THBD, F9, VKORC1, AKT3, PTGIR, ESR1, COMT, ITGA2, CYP2C19, MDK, FCGR2B, C1QBP, CADM1, PTGS2, ITGA2B, IRAG1, P2RX7,
NFKB1, PTEN, TNFRSF11B, IL6, SCUBE2, GAS6, HMOX1, ENG, SERPINC1, HIVEP1, CYP2C9, CANT1, ESR2, ITGB3, MMP9, VASP, IFNL3, SELP, FCGR2A, TNF, F13A1, HNF1B, PROC, CYP4V2, CD177,
CRLS1, TET2, STAT3, CRP, ABCB1, C4BPA, PROCR, PTX3, SERPINA10, MTRR, IL1B, PLAU, CD55, S100A9, EGR1, TBXA2R, PDGFRA, TLR7, BRCA1, GP1BA, AQP2, SCUBE1, SERPINE1, LIPG, TUBB1,
PRL, EDNRB, GPX3, F10, TLR9, PLAT, FGG, ADAMTS13, TMSB4X, SGK1, PROZ, C4BPB, KNG1, AGT, F5, PGF, ICAM4, MTHFR, ANXA2, ITGAM, HMOX2, TF, CST3, MT-TS1, TLR2,
ACE, APOH, MPL, DCN, FUT2, LEP, SHBG, CAPNS1, FGB, KLF2
